Prkci
Mus musculus, miEAA, miRTarBase mature

microRNAs (10):
- mmu-miR-181a-5p
- mmu-miR-376c-3p
- mmu-miR-466b-3p
- mmu-miR-466c-3p
- mmu-miR-466d-5p
- mmu-miR-466i-5p
- mmu-miR-466k
- mmu-miR-466l-5p
- mmu-miR-466p-3p
- mmu-miR-881-3p
